Pathway: cerebrotendinous xanthomatosis pathway
Species: Homo sapiens
Database: Rat Genome Database Pathway Ontology annotations
Description: The cerebrotendinous type of xanthomatosis is caused by mutation in the CYP27A1 gene - a sterol hydrolase involved in the oxidation of side chain sterol intermediates. It affects many tissues, predominantly the brain and lungs.
Identifier: PW:0001475
Synonyms: cerebrotendinous xanthomatosis disease pathway
Parent terms: is a xanthomatosis pathway; is a inborn error of lipid metabolism pathway
Evidence codes: EXP inferred from experiment

Genes annotated directly: EXP from SMPDB (17):
CH25H, AKR1D1, AMACR, AKR1C4, ACOX2, CYP27A1, CYP39A1, HSD3B7, LIPA, CYP8B1, SCP2, CYP46A1, CYP7A1, CYP7B1, BAAT, SLC27A5, HSD17B4
